# budding

Organism: Homo sapiens
Source: Harmonizome dataset GeneRIF Biological Term Annotations
Set type: biological term
Association: gene-biological term associations from literature-supported statements describing functions of genes
Measurement: association by literature curation

A form of asexual reproduction, occurring in certain bacteria and fungi (e.g. yeasts) and some primitive animals in which an individual arises from a daughter cell formed by pinching off a part of the parent cell. The budlike outgrowths so formed may sometimes remain attached to the parent cell. (Gene Ontology, GO_0007114)

Genes (75):
- ITCH (itchy E3 ubiquitin protein ligase)
- CDC34 (cell division cycle 34, ubiquitin conjugating enzyme)
- BUB1 (BUB1 mitotic checkpoint serine/threonine kinase)
- ALG2 (ALG2 alpha-1,3/1,6-mannosyltransferase)
- AGER (advanced glycosylation end-product specific receptor)
- ARRDC1 (arrestin domain containing 1)
- KRAS (KRas proto-oncogene, GTPase)
- LYPD3 (LY6/PLAUR domain containing 3)
- BIN3 (bridging integrator 3)
- TFAP2C (transcription factor AP-2 gamma)
- SEC23B (SEC23 homolog B, COPII component)
- KRT7 (keratin 7)
- AP1G1 (adaptor related protein complex 1 subunit gamma 1)
- SCAMP3 (secretory carrier membrane protein 3)
- TSG101 (tumor susceptibility 101)
- ATF6 (activating transcription factor 6)
- MME (membrane metalloendopeptidase)
- CD209 (CD209 molecule)
- FCHO1 (FCH and mu domain containing endocytic adaptor 1)
- YWHAB (tyrosine 3-monooxygenase/tryptophan 5-monooxygenase activation protein beta)
- PDCD6IP (programmed cell death 6 interacting protein)
- BST2 (bone marrow stromal cell antigen 2)
- SEC31A (SEC31 homolog A, COPII component)
- NR5A2 (nuclear receptor subfamily 5 group A member 2)
- CXCL12 (C-X-C motif chemokine ligand 12)
- SNX18 (sorting nexin 18)
- CLINT1 (clathrin interactor 1)
- ARF1 (ARF GTPase 1)
- MAPK1 (mitogen-activated protein kinase 1)
- RAB8A (RAB8A, member RAS oncogene family)
- VPS4B (vacuolar protein sorting 4 homolog B)
- FBH1 (F-box DNA helicase 1)
- EPAS1 (endothelial PAS domain protein 1)
- ARF6 (ARF GTPase 6)
- JAG1 (jagged canonical Notch ligand 1)
- FNBP1 (formin binding protein 1)
- VPS28 (VPS28 subunit of ESCRT-I)
- CTNNB1 (catenin beta 1)
- PLD2 (phospholipase D2)
- BROX (BRO1 domain and CAAX motif containing)
- RRP15 (ribosomal RNA processing 15 homolog)
- YWHAG (tyrosine 3-monooxygenase/tryptophan 5-monooxygenase activation protein gamma)
- WWP1 (WW domain containing E3 ubiquitin protein ligase 1)
- INHBA (inhibin subunit beta A)
- MUC1 (mucin 1, cell surface associated)
- CHMP4B (charged multivesicular body protein 4B)
- CLP1 (cleavage factor polyribonucleotide kinase subunit 1)
- CC2D1A (coiled-coil and C2 domain containing 1A)
- NEDD4 (NEDD4 E3 ubiquitin protein ligase)
- MAD2L1 (mitotic arrest deficient 2 like 1)
- CSF1 (colony stimulating factor 1)
- CHMP4A (charged multivesicular body protein 4A)
- RAB4B (RAB4B, member RAS oncogene family)
- CDH1 (cadherin 1)
- LAS1L (LAS1 like ribosome biogenesis factor)
- RAB22A (RAB22A, member RAS oncogene family)
- CSF1R (colony stimulating factor 1 receptor)
- NEDD4L (NEDD4 like E3 ubiquitin protein ligase)
- TFAP2A (transcription factor AP-2 alpha)
- CD81 (CD81 molecule)
- PRKCD (protein kinase C delta)
- RAB11FIP2 (RAB11 family interacting protein 2)
- CDX2 (caudal type homeobox 2)
- SEC23A (SEC23 homolog A, COPII component)
- MMP2 (matrix metallopeptidase 2)
- SDCBP (syndecan binding protein)
- EGFR (epidermal growth factor receptor)
- PEBP1 (phosphatidylethanolamine binding protein 1)
- RAB11A (RAB11A, member RAS oncogene family)
- LGALS1 (galectin 1)
- MYO18A (myosin XVIIIA)
- VPS4A (vacuolar protein sorting 4 homolog A)
- LAMC2 (laminin subunit gamma 2)
- HIF1A (hypoxia inducible factor 1 subunit alpha)
- GOLPH3 (golgi phosphoprotein 3)
